# negative regulation of lipid metabolic process

Organism: Homo sapiens
Source: Gene Ontology annotations
Aspect: biological process
Evidence codes: IDA direct assay; IEA electronic annotation; ISS sequence or structural similarity

Any process that stops, prevents, or reduces the frequency, rate or extent of the chemical reactions and pathways involving lipids.

Genes annotated directly (5):
- IL1B (interleukin 1 beta): involved in, IEA; ISS PMID:16865359
- CCDC3 (coiled-coil domain containing 3): involved in, IDA PMID:28827783
- APOC1 (apolipoprotein C1): involved in, IDA PMID:182536
- APOC2 (apolipoprotein C2): involved in, IDA PMID:182536
- APOC3 (apolipoprotein C3): involved in, IDA PMID:182536

Further genes annotated to more specific terms (109):
ABCA2, ACACB, ACADL, ACADVL, ADORA1, ADRA2A, AKR1C3, AKT1, ALK, ANGPTL4, APOA2, APOD, APOE, APPL2, ASXL3, BMP2, BMP5, BRCA1, BSCL2, C1QTNF5, CEACAM1, CH25H, CHLSN, CIDEA, CIDEC,
COP1, CYP7A1, DCAF5, DGAT2, DKK3, DKKL1, ENDOU, ERLIN1, ERLIN2, ETFBKMT, FANCD2OS, FBXW7, FGF19, GFI1, GGCX, GPER1, GPLD1, HCAR1, HCAR2, HCAR3, INS, INSIG1, KIF12, KLHL25, LPIN1,
MARCHF6, MFSD2A, MIR1-1, MIR132, MIR185, MIR192, MIR204, MIR206, MIR27A, MIR27B, MIR30C1, MIR33A, MIR342, MIR548P, MIR766, MIR9-1, MIR98, NCOR1, NFKB1, NR0B1, ORMDL1, ORMDL2, ORMDL3, PAK4, PDE3B,
PDGFA, PDGFB, PIBF1, PLIN1, PLIN5, PRKAA1, PRMT3, PROX1, REST, SCAP, SIK1, SIRT1, SIRT4, SLC22A13, SNAI1, SNAI2, SORL1, SOX9, SPHK1, SREBF1, TMX1, TNF, TRIB3, UBR4, UGT1A1,
UGT1A10, UGT1A3, UGT1A4, UGT1A6, UGT1A7, UGT1A8, UGT1A9, WDTC1, WNT4

Identifier: GO:0045833
Synonyms: down regulation of lipid metabolic process; down-regulation of lipid metabolic process; downregulation of lipid metabolic process; negative regulation of lipid metabolism
Parent terms: is a negative regulation of metabolic process; is a regulation of lipid metabolic process
Regulates: negatively regulates lipid metabolic process
Child terms with annotated genes: negative regulation of isoprenoid metabolic process (2); negative regulation of fatty acid metabolic process (47); negative regulation of steroid metabolic process (34); negative regulation of lipid catabolic process (28); negative regulation of lipid biosynthetic process (67); negative regulation of lipoprotein lipid oxidation (1); negative regulation of triglyceride metabolic process (16); negative regulation of phospholipid metabolic process (6)
